Disease: X-linked warfarin sensitivity
Species: Homo sapiens
Database: Rat Genome Database disease ontology annotations
Description: An inherited metabolic disorder that is characterized by bleeding complications when given warfarin for anticoagulation and that has material basis in variation in the F9 gene on chromosome Xq27.
Identifier: DOID:0080839
Synonyms: COUMARIN SENSITIVITY, X-LINKED
Parent terms: is a warfarin sensitivity
Evidence codes: IAGP association of genotype and phenotype

Genes annotated directly (1):
- F9 (coagulation factor IX): IAGP from ClinVar; IAGP from OMIM; IAGP from ClinVar PMID:10094553; 4 more
